# GOBP_CHROMOSOME_SEPARATION

Organism: Homo sapiens
Source: MSigDB 2026.2.Hs, GO biological process

chromosome separation

Members (89):
- BUB1 (BUB1 mitotic checkpoint serine/threonine kinase)
- ANAPC15 (anaphase promoting complex subunit 15)
- DYNLRB1 (dynein light chain roadblock-type 1)
- NCAPH (non-SMC condensin I complex subunit H)
- SKA1 (spindle and kinetochore associated complex subunit 1)
- KLHL22 (kelch like family member 22)
- CENPF (centromere protein F)
- GEN1 (GEN1 structure-specific endonuclease)
- NCAPG2 (non-SMC condensin II complex subunit G2)
- CCNB1 (cyclin B1)
- CDC16 (cell division cycle 16)
- NUF2 (NUF2 component of NDC80 kinetochore complex)
- SMARCAD1 (SNF2 related chromatin remodeling ATPase with DExD box 1)
- ZNF207 (zinc finger protein 207)
- NDC80 (NDC80 kinetochore complex component)
- USP44 (ubiquitin specific peptidase 44)
- AURKC (aurora kinase C)
- APC (APC regulator of Wnt signaling pathway)
- DLGAP5 (DLG associated protein 5)
- LCMT1 (leucine carboxyl methyltransferase 1)
- CDK5RAP2 (CDK5 regulatory subunit associated protein 2)
- CENATAC (centrosomal AT-AC splicing factor)
- PLSCR1 (phospholipid scramblase 1)
- CSNK2A1 (casein kinase 2 alpha 1)
- DYNC1LI1 (dynein cytoplasmic 1 light intermediate chain 1)
- TEX14 (testis expressed 14, intercellular bridge forming factor)
- SPDL1 (spindle apparatus coiled-coil protein 1)
- TTK (TTK protein kinase)
- TPR (translocated promoter region, nuclear basket protein)
- MAPK15 (mitogen-activated protein kinase 15)
- CDC20 (cell division cycle 20)
- ATM (ATM serine/threonine kinase)
- DYNLRB2 (dynein light chain roadblock-type 2)
- NCAPH2 (non-SMC condensin II complex subunit H2)
- BUB3 (BUB3 mitotic checkpoint protein)
- DYNC1I1 (dynein cytoplasmic 1 intermediate chain 1)
- ZW10 (zw10 kinetochore protein)
- DYNLL1 (dynein light chain LC8-type 1)
- AURKB (aurora kinase B)
- PLK1 (polo like kinase 1)
- MAD2L1BP (MAD2L1 binding protein)
- IK (IK cytokine)
- MAD1L1 (mitotic arrest deficient 1 like 1)
- BUB1B (BUB1 mitotic checkpoint serine/threonine kinase B)
- SKA3 (spindle and kinetochore associated complex subunit 3)
- NCAPG (non-SMC condensin I complex subunit G)
- XRCC3 (X-ray repair cross complementing 3)
- ESPL1 (extra spindle pole bodies like 1, separase)
- DYNC1I2 (dynein cytoplasmic 1 intermediate chain 2)
- MAD2L1 (mitotic arrest deficient 2 like 1)
- RAD21 (RAD21 cohesin complex component)
- CUL3 (cullin 3)
- CDCA8 (cell division cycle associated 8)
- HASPIN (histone H3 associated protein kinase)
- CDC23 (cell division cycle 23)
- RB1 (RB transcriptional corepressor 1)
- DIS3L2 (DIS3 like 3'-5' exoribonuclease 2)
- DYNLT1 (dynein light chain Tctex-type 1)
- PRAP1 (proline rich acidic protein 1)
- SPC25 (SPC25 component of NDC80 kinetochore complex)
- NUMA1 (nuclear mitotic apparatus protein 1)
- M1AP (meiosis 1 associated protein)
- PRP4K (pre-mRNA processing factor kinase PRP4K)
- KNL1 (kinetochore scaffold 1)
- CHFR (checkpoint with forkhead and ring finger domains)
- BIRC5 (baculoviral IAP repeat containing 5)
- SMC4 (structural maintenance of chromosomes 4)
- DYNLT3 (dynein light chain Tctex-type 3)
- ANAPC5 (anaphase promoting complex subunit 5)
- RECQL5 (RecQ like helicase 5)
- KNTC1 (kinetochore associated 1)
- ANAPC11 (anaphase promoting complex subunit 11)
- ZWILCH (zwilch kinetochore protein)
- FBXO5 (F-box protein 5)
- DYNC1H1 (dynein cytoplasmic 1 heavy chain 1)
- TOP3A (DNA topoisomerase III alpha)
- UBE2C (ubiquitin conjugating enzyme E2 C)
- NSMCE2 (NSE2 SUMO ligase component of SMC5/6 complex)
- DUSP1 (dual specificity phosphatase 1)
- SMC2 (structural maintenance of chromosomes 2)
- MOS (MOS proto-oncogene, serine/threonine kinase)
- INCENP (inner centromere protein)
- SPC24 (SPC24 component of NDC80 kinetochore complex)
- MAD2L2 (mitotic arrest deficient 2 like 2)
- TRIP13 (thyroid hormone receptor interactor 13)
- CSNK2A2 (casein kinase 2 alpha 2)
- DYNLL2 (dynein light chain LC8-type 2)
- ANAPC7 (anaphase promoting complex subunit 7)
- ZWINT (ZW10 interacting kinetochore protein)

Exact source: GO:0051304
